Organism: Homo sapiens
Source: Harmonizome dataset CTD Gene-Disease Associations
Set type: disease
Association: gene-disease associations by manual literature curation
Measurement: association by literature curation

Genes (7):
DDIT3, NOS2, ATF6, GSTT1, SERPINA1, HSPA5, CSF2

Gene list: Asbestosis
A pneumoconiosis caused by inhalation and retention of asbestos fibers. (Human Disease Ontology, DOID_10320)
Link: http://ctdbase.org/detail.go?type=disease&acc=MESH:D001195
